microRNA set: UDP-N-acetylgalactosamine transmembrane transporter activity (GO:0005463)
Species: Mus musculus
Database: miEAA, GO Annotations indirect mature

microRNAs (30):
mmu-miR-100-5p, mmu-miR-1194, mmu-miR-1195, mmu-miR-125b-2-3p, mmu-miR-1264-3p, mmu-miR-1843b-5p, mmu-miR-1955-5p, mmu-miR-24-3p, mmu-miR-26a-5p, mmu-miR-26b-5p, mmu-miR-3089-5p, mmu-miR-3106-5p, mmu-miR-324-3p, mmu-miR-3471, mmu-miR-3475-3p, mmu-miR-369-3p, mmu-miR-374b-5p, mmu-miR-466b-3p, mmu-miR-466c-3p, mmu-miR-466l-3p, mmu-miR-466p-3p, mmu-miR-468-3p, mmu-miR-5114, mmu-miR-5133, mmu-miR-546,
mmu-miR-710, mmu-miR-743a-3p, mmu-miR-743b-3p, mmu-miR-99a-5p, mmu-miR-99b-5p
